Compound: CTAP
Species: Homo sapiens
Database: Probes & Drugs

Targets (7):
- SSTR4 (somatostatin receptor 4): biochemical pActivity 5.07
- SSTR2 (somatostatin receptor 2): biochemical pActivity 5.07
- OPRM1 (opioid receptor mu 1): biochemical pActivity 8.68; cellular pActivity 8.63
- SSTR1 (somatostatin receptor 1): biochemical pActivity 5.07
- OPRD1 (opioid receptor delta 1): biochemical pActivity 5.28
- SSTR5 (somatostatin receptor 5): biochemical pActivity 5.07
- SSTR3 (somatostatin receptor 3): biochemical pActivity 5.07
